Organism: Homo sapiens
Source: Enrichr library DSigDB
Set type: genes related to a drug: targets, kinase assay hits, perturbation signatures and literature links
Resource: http://tanlab.ucdenver.edu/DSigDB/DSigDBv1.0/

Genes (30):
- AATF (apoptosis antagonizing transcription factor)
- ABCB1 (ATP binding cassette subfamily B member 1)
- ACHE (acetylcholinesterase (Yt blood group))
- AGT (angiotensinogen)
- ARSA (arylsulfatase A)
- ATP8A2 (ATPase phospholipid transporting 8A2)
- AURKB (aurora kinase B)
- CACNA1S (calcium voltage-gated channel subunit alpha1 S)
- CBL (Cbl proto-oncogene)
- COX8C (cytochrome c oxidase subunit 8C)
- CSF2RA (colony stimulating factor 2 receptor subunit alpha)
- DDR2 (discoidin domain receptor tyrosine kinase 2)
- DECR1 (2,4-dienoyl-CoA reductase 1)
- EDN1 (endothelin 1)
- ESR1 (estrogen receptor 1)
- FEZF1 (FEZ family zinc finger 1)
- INS (insulin)
- ISYNA1 (inositol-3-phosphate synthase 1)
- KNG1 (kininogen 1)
- MPO (myeloperoxidase)
- PDE5A (phosphodiesterase 5A)
- PLXNA3 (plexin A3)
- PTGS1 (prostaglandin-endoperoxide synthase 1)
- ROCK1 (Rho associated coiled-coil containing protein kinase 1)
- RYR1 (ryanodine receptor 1)
- SLC25A20 (solute carrier family 25 member 20)
- SLC7A1 (solute carrier family 7 member 1)
- TNF (tumor necrosis factor)
- VIP (vasoactive intestinal peptide)
- VTRNA1-1 (vault RNA 1-1)

Set: mephenesin BOSS
